autoimmune disease of central nervous system
Homo sapiens, DISEASES (Jensen lab), knowledge channel; confidence from 1 to 5

An autoimmune hypersensitivity disease located in the central nervous system.

Identifier: DOID:0060004
Synonyms: autoimmune disorder of central nervous system
Parent terms: is a central nervous system disease; is a autoimmune disease of the nervous system
Child terms with annotated genes: Demyelinating Autoimmune Diseases, CNS (6)

Genes annotated directly (1):
- MBP (myelin basic protein): confidence 4, UniProtKB-KW

Genes annotated directly: confidence 5, MedlinePlus (5):
CYP27B1, IL2RA, HLA-DRB1, IL7R, TNFRSF1A

Further genes annotated to more specific terms (1):
- POLG (DNA polymerase gamma, catalytic subunit)
